GOBP_REGULATION_OF_CD8_POSITIVE_ALPHA_BETA_T_CELL_ACTIVATION
Mus musculus, MSigDB 2026.2.Mm, GO biological process

regulation of CD8-positive, alpha-beta T cell activation

Exact source: GO:2001185

Members (18):
- Cbfb (core binding factor beta)
- Cd244a (CD244 molecule A)
- Cd274 (CD274 antigen)
- Crtam (cytotoxic and regulatory T cell molecule)
- Dapl1 (death associated protein-like 1)
- Hfe (homeostatic iron regulator)
- Irf1 (interferon regulatory factor 1)
- Mapk8ip1 (mitogen-activated protein kinase 8 interacting protein 1)
- Nckap1l (NCK associated protein 1 like)
- Ptpn22 (protein tyrosine phosphatase, non-receptor type 22 (lymphoid))
- Runx1 (runt related transcription factor 1)
- Runx3 (runt related transcription factor 3)
- Sh3rf1 (SH3 domain containing ring finger 1)
- Slc4a2 (solute carrier family 4 (anion exchanger), member 2)
- Socs1 (suppressor of cytokine signaling 1)
- Vsir (V-set immunoregulatory receptor)
- Xcl1 (chemokine (C motif) ligand 1)
- Zbtb7b (zinc finger and BTB domain containing 7B)
